Phenotype: Primary testicular failure
Species: Homo sapiens
Database: Human Phenotype Ontology gene annotations
Identifier: HP:0008720
Parent terms: is a Abnormal testis morphology

Genes with this phenotype in their diseases (1):
- AIRE (autoimmune regulator): Autoimmune polyendocrinopathy type 1 (ORPHA:3453, occasional)
